Rhabdophis tigrinus tigrinus: curated Gene Ontology annotations
Source: UniProt-GOA
Evidence codes: ISS sequence or structural similarity

venom-mediated disruption of cell wall in another organism (biological process, GO:0044278)
- A7X4J4 (Waprin-Rha1): involved in, ISS

extracellular region (cellular component, GO:0005576)
- A7X4J4: located in, ISS
